signaling receptor complex adaptor activity
Saccharomyces cerevisiae S288C, Gene Ontology annotations

The binding activity of a molecule that provides a physical support for the assembly of a multiprotein receptor signaling complex.

Identifier: GO:0030159
Synonyms: receptor signaling complex adaptor activity; receptor signaling complex scaffold activity; receptor signaling complex scaffold protein activity; receptor signalling complex adaptor activity; receptor signalling complex scaffold activity
Parent terms: is a signaling adaptor activity
Aspect: molecular function
Evidence codes: IBA biological aspect of ancestor

Genes annotated directly (1):
- STE4 (G protein subunit beta): enables, IBA
